Gene list: Lymph Node Tuberculosis
Species: Homo sapiens
Database: Harmonizome dataset DisGeNET Gene-Disease Associations
Description: An extrapulmonary tuberculosis that is located_in lymph node, and has_symptom lymphadenopathy, has_symptom fever, has_symptom weight loss, has_symptom fatigue, has_symptom night sweats and has_symptom cough. (Human Disease Ontology, DOID_4889)
Link: https://www.disgenet.org/browser/0/1/0/C0041316
Set type: disease
Association: gene-disease associations curated from genetic association studies
Measurement: genetic association by data aggregation from genome-wide association and other genetic association studies

Genes (32):
EGF IL1A ANP32B IL17A IL17F VEGFC SP110 AICDA NOD2 IL5 IL4 IL13 IL10 TNFSF13 IL2 TNF CSF2 BCAR1 TEK IFNG CSE1L RHOF ANGPT2 TNFSF13B IL18
CTNND1 IL1B SMUG1 IL22 VPS51 RNF34 VEGFA
